Organism: Mus musculus
Source: TFLink, small- and large-scale evidence (part 1 of 5)

Targets (14553):
1110004F10Rik, 1500011B03Rik, 1700001O22Rik, 1700010I14Rik, 1700020L13Rik, 1700028K03Rik, 1700029H14Rik, 1700031F05Rik, 1700056E22Rik, 1700064H15Rik, 1700069L16Rik, 1700102P08Rik, 1700109H08Rik, 1700113H08Rik, 1810010H24Rik, 1810024B03Rik, 1810049J17Rik, 1810062G17Rik, 2010109A12Rik, 2010315B03Rik, 2200002D01Rik, 2200002J24Rik, 2210016L21Rik, 2210418O10Rik, 2310003L06Rik,
2310009B15Rik, 2310022A10Rik, 2310033P09Rik, 2310034G01Rik, 2310057M21Rik, 2310061I04Rik, 2410002F23Rik, 2410137M14Rik, 2510039O18Rik, 2610008E11Rik, 2610021A01Rik, 2610042L04Rik, 2610318N02Rik, 2700049A03Rik, 2810021J22Rik, 2810408A11Rik, 2900026A02Rik, 3110001I22Rik, 3110070M22Rik, 3300002I08Rik, 3830408C21Rik, 4833439L19Rik, 4921504E06Rik, 4921513I03Rik, 4930404H24Rik,
4930408O17Rik, 4930444P10Rik, 4930447C04Rik, 4930503L19Rik, 4930507D05Rik, 4930519G04Rik, 4930519P11Rik, 4930522L14Rik, 4930523C07Rik, 4930524J08Rik, 4930535I16Rik, 4930544D05Rik, 4930550C14Rik, 4930553M12Rik, 4930558K02Rik, 4930579F01Rik, 4931422A03Rik, 4932414N04Rik, 4933402J07Rik, 4933406P04Rik, 4933408J17Rik, 4933415A04Rik, 4933424G06Rik, 4933427D14Rik, 4933430I17Rik,
5730507C01Rik, 5730522E02Rik, 5730596B20Rik, 6030452D12Rik, 6030498E09Rik, 6330409D20Rik, 6430548M08Rik, 6430550D23Rik, 6820408C15Rik, 8030441M13Rik, 9030612E09Rik, 9030624G23Rik, 9130008F23Rik, 9130213A22Rik, 9130230L23Rik, 9430015G10Rik, 9430069I07Rik, 9430097D07Rik, 9530068E07Rik, 9930022D16Rik, 9930111J21Rik1, 9930111J21Rik2, A130051J06Rik, A130057D12Rik, A2m,
A330017A19Rik, A3galt2, A430033K04Rik, A530084C06Rik, A630001G21Rik, A630095N17Rik, A730049H05Rik, A730061H03Rik, A730071L15Rik, A830005F24Rik, A830031A19Rik, A930002H24Rik, A930003A15Rik, A930004D18Rik, A930033H14Rik, AA474408, AA986860, Aaas, Aacs, Aadac, Aadat, Aagab, Aak1, Aamdc, Aamp,
Aanat, Aar2, Aars1, Aars2, Aarsd1, Aasdh, Aasdhppt, Aatf, Aatk, AB124611, Abat, Abca1, Abca13, Abca14, Abca15, Abca17, Abca2, Abca3, Abca4, Abca5, Abca7, Abca8b, Abcb10, Abcb1a, Abcb1b,
Abcb4, Abcb6, Abcb7, Abcb8, Abcb9, Abcc1, Abcc10, Abcc12, Abcc3, Abcc4, Abcc5, Abcc6, Abcc8, Abcd1, Abcd2, Abcd3, Abcd4, Abce1, Abcf1, Abcf2, Abcf3, Abcg1, Abcg2, Abcg3, Abcg5,
Abcg8, Abhd10, Abhd11, Abhd12, Abhd13, Abhd14a, Abhd14b, Abhd15, Abhd16a, Abhd16b, Abhd17a, Abhd17b, Abhd17c, Abhd18, Abhd2, Abhd3, Abhd4, Abhd5, Abhd6, Abhd8, Abi1, Abi2, Abi3, Abitram, Abl1,
Abl2, Ablim1, Ablim2, Ablim3, Abr, Abra, Abracl, Abraxas1, Abraxas2, Abt1, Abtb1, Abtb2, Abtb3, Acaa1a, Acaa2, Acaca, Acacb, Acad10, Acad11, Acad12, Acad8, Acad9, Acadl, Acadm, Acads,
Acadsb, Acadvl, Acap1, Acap2, Acap3, Acat1, Acat2, Acat3, Acbd3, Acbd4, Acbd5, Acbd6, Acbd7, Accs, Accsl, Acd, Acer2, Acer3, Ache, Acin1, Ackr3, Ackr4, Acly, Aco1, Aco2,
Acot1, Acot11, Acot12, Acot13, Acot2, Acot4, Acot6, Acot7, Acot8, Acot9, Acox1, Acox3, Acp1, Acp2, Acp3, Acp4, Acp5, Acp6, Acrbp, Acsf2, Acsf3, Acsl1, Acsl3, Acsl4, Acsl5,
Acsl6, Acss1, Acss2, Acss3, Actb, Actg1, Actg2, Actl6a, Actl6b, Actn1, Actn2, Actn3, Actn4, Actr10, Actr1a, Actr1b, Actr2, Actr3, Actr3b, Actr5, Actr6, Actr8, Actrt3, Acvr1, Acvr1b,
Acvr1c, Acvr2a, Acvr2b, Acvrl1, Acy1, Acy3, Acyp1, Acyp2, Ada, Adam10, Adam11, Adam15, Adam17, Adam18, Adam19, Adam2, Adam22, Adam23, Adam28, Adam3, Adam32, Adam33, Adam5, Adam8, Adam9,
Adamdec1, Adamts1, Adamts10, Adamts14, Adamts15, Adamts17, Adamts18, Adamts20, Adamts3, Adamts6, Adamts7, Adamts8, Adamtsl1, Adamtsl4, Adamtsl5, Adap1, Adap2, Adar, Adarb1, Adat1, Adat2, Adat3, Adck1, Adck2, Adck5,
Adcy10, Adcy3, Adcy7, Adcy9, Adcyap1, Adcyap1r1, Add1, Add3, Adgb, Adgra1, Adgra2, Adgra3, Adgrb1, Adgrb2, Adgrb3, Adgre1, Adgre5, Adgrf3, Adgrg1, Adgrg2, Adgrg3, Adgrg4, Adgrg5, Adgrl1, Adgrl2,
Adgrl3, Adgrl4, Adgrv1, Adh1, Adh5, Adh6b, Adh7, Adhfe1, Adi1, Adipor1, Adipor2, Adk, Adm, Adnp, Adnp2, Ado, Adora1, Adora2a, Adora2b, Adpgk, Adprh, Adprhl1, Adprm, Adprs, Adra1a,
Adra1b, Adra1d, Adra2b, Adrb1, Adrb2, Adrm1, Adsl, Adss1, Adss2, Adtrp, Aebp1, Aebp2, Aen, Afap1, Afap1l2, Afdn, Aff1, Aff2, Aff4, Afg1l, Afg2a, Afg3l1, Afg3l2, Afmid, Afp,
Aftph, Aga, Agap1, Agap3, Agbl1, Agbl2, Agbl3, Agbl4, Agbl5, Agfg1, Agfg2, Aggf1, Agk, Agl, Ago1, Ago2, Ago3, Agpat1, Agpat2, Agpat3, Agpat4, Agpat5, Agps, Agrn, Agrp,
Agtpbp1, Agtr1a, Agtr1b, Agtrap, Ahctf1, Ahcy, Ahcyl1, Ahcyl2, Ahdc1, Ahi1, Ahnak, Ahrr, Ahsa1, Ahsa2, AI854703, AI987944, Aicda, Aida, Aif1, Aif1l, Aifm1, Aifm2, Aifm3, Aig1, Aim2,
Aimp1, Aimp2, Aip, Aipl1, Aire, Airim, Ajm1, Ajuba, Ak1, Ak2, Ak3, Ak4, Ak5, Ak6, Ak7, Ak8, Ak9, Akain1, Akap1, Akap10, Akap11, Akap12, Akap13, Akap17b, Akap5,
Akap7, Akap8, Akap8l, Akap9, Akip1, Akirin1, Akirin2, Akna, Akr1a1, Akr1b1, Akr1b10, Akr1c13, Akr1c19, Akr1e1, Akr7a5, Akt1, Akt1s1, Akt2, Akt3, Aktip, Alad, Alas1, Alb, Alcam, Aldh16a1,
Aldh18a1, Aldh1a1, Aldh1a2, Aldh1a3, Aldh1a7, Aldh1b1, Aldh1l1, Aldh1l2, Aldh2, Aldh3a1, Aldh3a2, Aldh3b1, Aldh4a1, Aldh5a1, Aldh6a1, Aldh7a1, Aldh8a1, Aldh9a1, Aldoa, Aldoart2, Aldoc, Alg1, Alg10, Alg11, Alg12,
Alg13, Alg14, Alg2, Alg3, Alg5, Alg6, Alg8, Alg9, Alk, Alkbh1, Alkbh2, Alkbh3, Alkbh4, Alkbh5, Alkbh6, Alkbh7, Alkbh8, Alms1, Alox12, Alox12e, Alox5, Alox5ap, Aloxe3, Alpk3, Alpl,
Als2, Als2cl, Alx1, Alx3, Alyref, Alyref2, Amacr, Ambra1, Amd1, Amdhd1, Amdhd2, Amer1, Amer2, Amer3, Amfr, Amh, Amhr2, Amigo1, Amigo2, Amigo3, Ammecr1, Ammecr1l, Amn, Amn1, Amot,
Amotl1, Amotl2, Ampd1, Ampd2, Ampd3, Amph, Amt, Amz1, Amz2, Anapc1, Anapc10, Anapc11, Anapc13, Anapc15, Anapc16, Anapc2, Anapc4, Anapc5, Anapc7, Ang, Ang2, Angel1, Angel2, Angpt1, Angpt2,
Angptl1, Angptl2, Angptl3, Angptl4, Angptl8, Ank, Ank2, Ank3, Ankdd1b, Ankef1, Ankfy1, Ankhd1, Ankib1, Ankle1, Ankle2, Ankmy1, Ankmy2, Ankra2, Ankrd10, Ankrd11, Ankrd12, Ankrd13a, Ankrd13c, Ankrd13d, Ankrd16,
Ankrd17, Ankrd2, Ankrd22, Ankrd24, Ankrd26, Ankrd27, Ankrd28, Ankrd29, Ankrd33, Ankrd33b, Ankrd34b, Ankrd35, Ankrd37, Ankrd39, Ankrd40, Ankrd42, Ankrd44, Ankrd45, Ankrd46, Ankrd50, Ankrd52, Ankrd53, Ankrd54, Ankrd55, Ankrd6,
Ankrd60, Ankrd61, Ankrd63, Ankrd68, Ankrd9, Anks1, Anks1b, Anks3, Ankub1, Ankzf1, Anln, Ano1, Ano10, Ano2, Ano4, Ano5, Ano6, Ano7, Ano8, Ano9, Anp32a, Anp32b, Anp32e, Anpep, Antkmt,
Antxr1, Antxr2, Anxa1, Anxa11, Anxa2, Anxa3, Anxa4, Anxa5, Anxa6, Anxa7, Anxa8, Aoah, Aoc2, Aopep, Aox3, Aox4, Ap1ar, Ap1b1, Ap1g1, Ap1g2, Ap1m1, Ap1m2, Ap1s1, Ap1s2, Ap1s3,
Ap2a1, Ap2a2, Ap2b1, Ap2m1, Ap2s1, Ap3b1, Ap3b2, Ap3d1, Ap3m1, Ap3m2, Ap3s1, Ap3s2, Ap4b1, Ap4e1, Ap4m1, Ap4s1, Ap5b1, Ap5m1, Ap5s1, Ap5z1, Apaf1, Apba1, Apba2, Apba3, Apbb1,
Apbb1ip, Apbb2, Apbb3, Apc, Apc2, Apcdd1, Apcs, Apeh, Apela, Apex1, Apex2, Aph1a, Aph1b, Aph1c, Api5, Apip, Aplf, Apln, Aplp1, Aplp2, Apmap, Apoa1, Apobec1, Apobec3, Apobr,
Apoc2, Apoe, Apol6, Apol7a, Apol7e, Apold1, Apon, Apoo, Apool, App, Appbp2, Appl1, Appl2, Aprt, Aptx, Aqp11, Aqp3, Aqp5, Aqp7, Aqp9, Aqr, Araf, Arap1, Arap2, Arap3,
Arb2a, Arc, Arcn1, Areg, Arel1, Arf1, Arf2, Arf3, Arf4, Arf5, Arf6, Arfgap1, Arfgap2, Arfgap3, Arfgef1, Arfgef2, Arfgef3, Arfip1, Arfip2, Arfrp1, Arg1, Arg2, Arglu1, Arhgap1, Arhgap10,
Arhgap11a, Arhgap12, Arhgap15, Arhgap17, Arhgap18, Arhgap19, Arhgap20, Arhgap21, Arhgap22, Arhgap23, Arhgap24, Arhgap25, Arhgap26, Arhgap27, Arhgap28, Arhgap29, Arhgap30, Arhgap31, Arhgap33, Arhgap35, Arhgap39, Arhgap4, Arhgap42, Arhgap45, Arhgap6,
Arhgap8, Arhgap9, Arhgdia, Arhgdib, Arhgdig, Arhgef1, Arhgef10, Arhgef10l, Arhgef11, Arhgef12, Arhgef15, Arhgef16, Arhgef17, Arhgef18, Arhgef19, Arhgef2, Arhgef25, Arhgef28, Arhgef3, Arhgef33, Arhgef37, Arhgef38, Arhgef39, Arhgef4, Arhgef40,
Arhgef5, Arhgef6, Arhgef7, Arhgef9, Arid1a, Arid1b, Arid2, Arid3a, Arid3b, Arid3c, Arid4a, Arid4b, Arid5a, Arid5b, Arih1, Arih2, Ark2n, Arl1, Arl10, Arl11, Arl13b, Arl14ep, Arl15, Arl16, Arl2,
Arl2bp, Arl3, Arl4a, Arl4c, Arl4d, Arl5a, Arl5b, Arl5c, Arl6, Arl6ip1, Arl6ip4, Arl6ip5, Arl6ip6, Arl8a, Arl8b, Armc1, Armc10, Armc12, Armc2, Armc3, Armc5, Armc6, Armc7, Armc8, Armc9,
Armcx1, Armcx2, Armcx3, Armcx4, Armcx5, Armcx6, Armh1, Armh2, Armh3, Armh4, Arnt, Arnt2, Arpc1a, Arpc1b, Arpc2, Arpc3, Arpc4, Arpc5, Arpc5l, Arpp19, Arpp21, Arrb1, Arrb2, Arrdc1, Arrdc2,
Arrdc3, Arrdc4, Arsa, Arsb, Arsg, Arsi, Arsk, Art3, Art5, Artn, Arv1, Arvcf, Arx, As3mt, Asah1, Asap1, Asap2, Asap3, Asb1, Asb10, Asb13, Asb14, Asb15, Asb16, Asb2,
Asb3, Asb4, Asb6, Asb7, Asb8, Ascc1, Ascc2, Ascc3, Ascl4, Asf1a, Asf1b, Asgr1, Asgr2, Ash1l, Ash2l, Asic1, Asic3, Asic5, Asl, Asns, Asnsd1, Aspg, Asph, Asphd1, Asphd2,
Aspm, Aspscr1, Asrgl1, Ass1, Aste1, Astl, Astn1, Asxl1, Asxl2, Atad1, Atad2, Atad2b, Atad3a, Atad5, Atat1, Atcay, Ate1, Atf1, Atf2, Atf3, Atf4, Atf5, Atf6, Atf6b, Atf7,
Atf7ip, Atf7ip2, Atg10, Atg101, Atg12, Atg13, Atg14, Atg16l1, Atg16l2, Atg2a, Atg2b, Atg3, Atg4a, Atg4b, Atg4c, Atg4d, Atg5, Atg7, Atg9a, Atg9b, Atic, Atl1, Atl2, Atl3, Atm,
Atmin, Atn1, Atoh1, Atoh8, Atosa, Atosb, Atox1, Atp10a, Atp10b, Atp10d, Atp11a, Atp11b, Atp11c, Atp12a, Atp13a1, Atp13a2, Atp13a3, Atp1a1, Atp1a2, Atp1a3, Atp1b1, Atp1b2, Atp1b3, Atp23, Atp2a1,
Atp2a2, Atp2a3, Atp2b1, Atp2b2, Atp2b4, Atp2c1, Atp2c2, Atp4a, Atp5f1a, Atp5f1b, Atp5f1c, Atp5f1d, Atp5f1e, Atp5if1, Atp5mc1, Atp5mc2, Atp5mc3, Atp5me, Atp5mf, Atp5mg, Atp5mj, Atp5mk, Atp5pb, Atp5pd, Atp5pf,
Atp5po, Atp6ap1, Atp6ap2, Atp6v0a1, Atp6v0a2, Atp6v0a4, Atp6v0b, Atp6v0c, Atp6v0d1, Atp6v0e, Atp6v1a, Atp6v1b2, Atp6v1c1, Atp6v1c2, Atp6v1d, Atp6v1e1, Atp6v1f, Atp6v1g1, Atp6v1g2, Atp6v1h, Atp7a, Atp7b, Atp8a1, Atp8a2, Atp8b1,
Atp8b2, Atp8b3, Atp8b4, Atp8b5, Atp9a, Atp9b, Atpaf1, Atpaf2, Atpsckmt, Atr, Atraid, Atrip, Atrn, Atrnl1, Atrx, Atxn1, Atxn10, Atxn1l, Atxn2, Atxn2l, Atxn3, Atxn7, Atxn7l1, Atxn7l2, Atxn7l3,
Atxn7l3b, AU040320, AU041133, Auh, Aunip, Aup1, Aurka, Aurkaip1, Aurkb, Auts2, Aven, Avil, Avl9, Avpi1, Avpr1a, Avpr2, AW146154, AW551984, AW554918, Axdnd1, Axin1, Axin2, Axl, Aym1, Azi2,
Azin1, Azin2, B230104I21Rik, B230217C12Rik, B230307C23Rik, B2m, B3galnt1, B3galnt2, B3galt1, B3galt4, B3galt5, B3galt6, B3gat2, B3gat3, B3glct, B3gnt2, B3gnt3, B3gnt4, B3gnt5, B3gnt7, B3gnt8, B3gnt9, B4galnt1, B4galnt3, B4galnt4,
B4galt1, B4galt2, B4galt3, B4galt4, B4galt5, B4galt6, B4galt7, B4gat1, B930094E09Rik, B9d1, B9d2, Baat, Babam1, Babam2, Bacc1, Bace1, Bace2, Bach1, Bach2, Bad, Bag1, Bag2, Bag3, Bag4, Bag5,
Bag6, Bahcc1, Bahd1, Baiap2, Baiap2l1, Baiap2l2, Baiap3, Bak1, Bambi, Banf1, Bank1, Banp, Bap1, Bard1, Barhl1, Barhl2, Basp1, Batf, Batf3, Bax, Baz1a, Baz1b, Baz2a, Baz2b, BB014433,
Bbc3, Bbip1, Bbof1, Bbs1, Bbs10, Bbs12, Bbs2, Bbs4, Bbs5, Bbs7, Bbs9, Bbx, BC024978, BC025920, BC029722, BC034090, BC035044, BC048507, BC048562, BC049762, BC051142, BC106179, Bcam, Bcan, Bcap29,
Bcap31, Bcar1, Bcar3, Bcas1, Bcas2, Bcas3, Bcat1, Bcat2, Bccip, Bcdin3d, Bche, Bckdha, Bckdhb, Bckdk, Bcl10, Bcl11a, Bcl11b, Bcl2, Bcl2a1a, Bcl2a1b, Bcl2a1c, Bcl2a1d, Bcl2l1, Bcl2l10, Bcl2l11,
Bcl2l12, Bcl2l13, Bcl2l14, Bcl2l15, Bcl2l2, Bcl3, Bcl6, Bcl6b, Bcl7a, Bcl7b, Bcl7c, Bcl9, Bcl9l, Bclaf1, Bclaf3, Bcor, Bcorl1, Bcr, Bcs1l, Bdh1, Bdh2, Bdkrb1, Bdkrb2, Bdnf, Bdp1,
Becn1, Begain, Bend3, Bend4, Bend5, Bend6, Best1, Best2, Bet1, Bet1l, Bex2, Bfar, Bfsp1, Bfsp2, Bglap3, Bhlha15, Bhlhb9, Bhlhe40, Bhlhe41, Bhmt2, Bicd1, Bicd2, Bicdl1, Bicdl2, Bid,
Bik, Bin1, Bin2, Bin3, Birc2, Birc3, Birc5, Birc6, Birc7, Bivm, Blcap, Blk, Blm, Blmh, Blnk, Bloc1s1, Bloc1s2, Bloc1s3, Bloc1s4, Bloc1s5, Bloc1s6, Bltp1, Bltp3a, Bltp3b, Blvra,
Blvrb, Blzf1, Bmal1, Bmal2, Bmf, Bmi1, Bmp1, Bmp2, Bmp2k, Bmp6, Bmp7, Bmp8a, Bmp8b, Bmper, Bmpr1a, Bmpr1b, Bmpr2, Bms1, Bmx, Bmyc, Bnc1, Bnc2, Bnip1, Bnip2, Bnip3,
Bnip3l, Bnipl, Bod1, Bod1l, Bok, Bola1, Bola2, Bola3, Boll, Bop1, Bora, Borcs5, Borcs6, Borcs7, Borcs8, Bpgm, Bphl, Bpi, Bpifb4, Bpifb5, Bpifb9a, Bpnt1, Bpnt2, Bptf, Braf,
Brap, Brat1, Brca1, Brca2, Brcc3, Brd1, Brd10, Brd2, Brd3, Brd4, Brd7, Brd8, Brd8dc, Brd9, Brdt, Brf1, Brf2, Bri3, Bri3bp, Brinp1, Brinp2, Brinp3, Brip1, Brix1, Brk1,
Brme1, Brms1, Brms1l, Brox, Brpf1, Brpf3, Brsk1, Brsk2, Brwd1, Brwd3, Bscl2, Bsdc1, Bsg, Bsn, Bspry, Bst1, Bst2, Bsx, Btaf1, Btbd1, Btbd10, Btbd16, Btbd19, Btbd2, Btbd3,
Btbd6, Btbd7, Btbd8, Btbd9, Btc, Btd, Btf3, Btf3l4, Btg1, Btg2, Btg3, Btk, Btla, Btn1a1, Btn2a2, Btnl1, Btnl10, Btnl9, Btrc, Bub1, Bub1b, Bub3, Bud13, Bud23, Bud31,
Bysl, Bzw1, Bzw2, C130050O18Rik, C1d, C1galt1, C1galt1c1, C1qa, C1qbp, C1ql1, C1ql2, C1ql4, C1qtnf1, C1qtnf12, C1qtnf6, C1ra, C1rb, C1rl, C1s1, C1s2, C2, C2cd2, C2cd2l, C2cd3, C2cd4b,
C2cd4c, C2cd5, C3, C5ar1, C5ar2, C730034F03Rik, C8g, C9, Ca10, Ca11, Ca12, Ca13, Ca14, Ca15, Ca2, Ca3, Ca4, Ca5a, Ca5b, Ca6, Ca7, Ca8, Ca9, Caap1, Cab39,
Cab39l, Cabcoco1, Cabin1, Cables2, Cabp1, Cabp2, Cabp7, Cabyr, Cacfd1, Cacna1a, Cacna1b, Cacna1c, Cacna1d, Cacna1e, Cacna1g, Cacna1h, Cacna1i, Cacna1s, Cacna2d2, Cacna2d3, Cacna2d4, Cacnb1, Cacnb2, Cacnb3, Cacnb4,
Cacng2, Cacng3, Cacng5, Cacng6, Cactin, Cacul1, Cacybp, Cad, Cadm1, Cadm2, Cadm4, Cadps, Cadps2, Cage1, Calb1, Calb2, Calca, Calcb, Calcoco1, Calcoco2, Calcr, Calcrl, Cald1, Calhm2, Calhm3,
Calhm5, Calhm6, Calm1, Calm2, Calm3, Calm4, Calr, Calr3, Calu, Caly, Camk1, Camk1d, Camk2a, Camk2b, Camk2d, Camk2g, Camk2n1, Camk2n2, Camkk1, Camkk2, Camkmt, Camkv, Caml, Camp, Camsap1,
Camsap2, Camsap3, Camta1, Camta2, Cand1, Cand2, Cant1, Canx, Cap1, Cap2, Capn1, Capn10, Capn11, Capn15, Capn2, Capn3, Capn5, Capn7, Capn8, Capns1, Caprin1, Caprin2, Capsl, Capza1, Capza2,
Capzb, Card10, Card11, Card19, Card6, Card9, Carf, Carhsp1, Carinh, Carm1, Carmil1, Carmil2, Carmil3, Carnmt1, Carns1, Cars1, Cars2, Cartpt, Casc3, Casd1, Cask, Caskin2, Casp2, Casp3, Casp4,
Casp6, Casp7, Casp8, Casp8ap2, Casp9, Casq1, Cass4, Cast, Castor1, Castor2, Casz1, Cat, Catip, Catsper2, Catsper4, Catsperd, Catspere2, Catsperg1, Cav1, Cav2, Cavin1, Cavin3, Cbarp, Cbfa2t2, Cbfa2t3,
Cbfb, Cbl, Cblb, Cblc, Cbll1, Cbln1, Cbln2, Cbln3, Cbr1, Cbr3, Cbr4, Cbs, Cbx1, Cbx2, Cbx4, Cbx5, Cbx6, Cbx7, Cbx8, Cby1, Cby3, Cc2d1a, Cc2d1b, Cc2d2a, Ccar1,
Ccar2, Ccbe1, Ccdc102a, Ccdc106, Ccdc107, Ccdc112, Ccdc116, Ccdc117, Ccdc12, Ccdc121, Ccdc121rt2, Ccdc121rt3, Ccdc122, Ccdc124, Ccdc125, Ccdc126, Ccdc127, Ccdc13, Ccdc134, Ccdc136, Ccdc137, Ccdc138, Ccdc14, Ccdc141, Ccdc146,
Ccdc148, Ccdc149, Ccdc15, Ccdc150, Ccdc157, Ccdc158, Ccdc159, Ccdc160, Ccdc162, Ccdc163, Ccdc167, Ccdc17, Ccdc170, Ccdc171, Ccdc174, Ccdc177, Ccdc18, Ccdc180, Ccdc181, Ccdc184, Ccdc186, Ccdc187, Ccdc190, Ccdc191, Ccdc192,
Ccdc24, Ccdc25, Ccdc28a, Ccdc28b, Ccdc3, Ccdc30, Ccdc32, Ccdc34, Ccdc38, Ccdc39, Ccdc40, Ccdc42, Ccdc43, Ccdc47, Ccdc50, Ccdc51, Ccdc57, Ccdc59, Ccdc6, Ccdc60, Ccdc61, Ccdc62, Ccdc63, Ccdc66, Ccdc68,
Ccdc69, Ccdc71, Ccdc71l, Ccdc73, Ccdc74a, Ccdc77, Ccdc78, Ccdc80, Ccdc81, Ccdc82, Ccdc83, Ccdc85a, Ccdc85b, Ccdc85c, Ccdc86, Ccdc87, Ccdc88a, Ccdc88b, Ccdc88c, Ccdc89, Ccdc9, Ccdc90b, Ccdc91, Ccdc92, Ccdc92b,
Ccdc93, Ccdc97, Cchcr1, Ccin, Ccl20, Ccl22, Ccl25, Ccl27a, Ccl3, Ccl5, Ccl6, Ccl9, Ccm2, Ccn1, Ccn2, Ccn3, Ccn5, Ccna2, Ccnb1, Ccnb1ip1, Ccnb2, Ccnc, Ccnd1, Ccnd2, Ccnd3,
Ccndbp1, Ccne1, Ccne2, Ccnf, Ccng1, Ccng2, Ccnh, Ccni, Ccnj, Ccnjl, Ccnk, Ccnl1, Ccnl2, Ccno, Ccnq, Ccnt1, Ccnt2, Ccny, Ccnyl1, Ccp110, Ccpg1, Ccr1, Ccr10, Ccr4, Ccr5,
Ccr6, Ccr7, Ccr9, Ccrl2, Ccs, Ccsap, Ccser1, Ccser2, Cct2, Cct3, Cct4, Cct5, Cct6b, Cct7, Cct8, Ccz1, Cd101, Cd109, Cd151, Cd164, Cd164l2, Cd177, Cd180, Cd19, Cd1d1,
Cd1d2, Cd2, Cd200, Cd200r1, Cd200r3, Cd200r4, Cd22, Cd248, Cd24a, Cd274, Cd276, Cd2ap, Cd2bp2, Cd300a, Cd300c2, Cd300lb, Cd300ld, Cd300lf, Cd300lg, Cd320, Cd33, Cd34, Cd36, Cd37, Cd38,
Cd40, Cd44, Cd46, Cd47, Cd48, Cd5, Cd52, Cd53, Cd55, Cd59a, Cd59b, Cd5l, Cd63, Cd68, Cd69, Cd7, Cd70, Cd72, Cd74, Cd79a, Cd79b, Cd80, Cd81, Cd82, Cd83,
Cd84, Cd86, Cd8a, Cd9, Cd93, Cd96, Cd99l2, Cda, Cdadc1, Cdan1, Cdc123, Cdc14a, Cdc14b, Cdc16, Cdc20, Cdc20b, Cdc23, Cdc25a, Cdc25b, Cdc25c, Cdc26, Cdc27, Cdc34, Cdc37, Cdc37l1,
Cdc40, Cdc42, Cdc42bpa, Cdc42bpb, Cdc42bpg, Cdc42ep2, Cdc42ep3, Cdc42ep4, Cdc42ep5, Cdc42se1, Cdc42se2, Cdc45, Cdc50a, Cdc50c, Cdc5l, Cdc6, Cdc7, Cdc73, Cdca2, Cdca3, Cdca4, Cdca5, Cdca7, Cdca7l, Cdca8,
Cdh1, Cdh10, Cdh15, Cdh17, Cdh2, Cdh22, Cdh23, Cdh24, Cdh3, Cdh4, Cdh6, Cdh8, Cdhr1, Cdhr18, Cdhr5, Cdin1, Cdip1, Cdipt, Cdiptos, Cdk1, Cdk10, Cdk11b, Cdk12, Cdk13, Cdk14,
Cdk15, Cdk16, Cdk17, Cdk18, Cdk19, Cdk2, Cdk20, Cdk2ap1, Cdk2ap2, Cdk4, Cdk5, Cdk5r1, Cdk5r2, Cdk5rap1, Cdk5rap2, Cdk5rap3, Cdk6, Cdk7, Cdk8, Cdk9, Cdkal1, Cdkl1, Cdkl2, Cdkl3, Cdkl4,
Cdkl5, Cdkn1a, Cdkn1b, Cdkn1c, Cdkn2a, Cdkn2aip, Cdkn2b, Cdkn2c, Cdkn2d, Cdkn3, Cdnf, Cdon, Cdpf1, Cdr1, Cdr2, Cdr2l, Cds1, Cds2, Cdt1, Cdv3, Cdx1, Cdx4, Cdyl, Cdyl2, Ceacam1,
Ceacam10, Ceacam2, Ceacam9, Cebpa, Cebpb, Cebpd, Cebpe, Cebpg, Cebpz, Cebpzos, Cecr2, Celf1, Celf2, Celf3, Celf4, Celf5, Celf6, Celsr1, Celsr2, Celsr3, Cemip, Cemip2, Cenatac, Cend1, Cenpa,
Cenpb, Cenpc1, Cenpe, Cenpf, Cenph, Cenpi, Cenpk, Cenpl, Cenpm, Cenpn, Cenpo, Cenpp, Cenpq, Cenps, Cenpt, Cenpu, Cenpv, Cenpw, Cenpx, Cep104, Cep112, Cep120, Cep126, Cep128, Cep131,
Cep135, Cep152, Cep162, Cep164, Cep170, Cep170b, Cep19, Cep192, Cep20, Cep250, Cep290, Cep295, Cep350, Cep41, Cep44, Cep55, Cep57, Cep57l1, Cep63, Cep68, Cep70, Cep72, Cep76, Cep78, Cep83,
Cep85, Cep85l, Cep89, Cep95, Cep97, Cept1, Cercam, Cerk, Cerkl, Cers1, Cers2, Cers3, Cers4, Cers5, Cers6, Cert1, Cetn2, Cetn3, Cetn4, Cfap100, Cfap119, Cfap126, Cfap157, Cfap161, Cfap184,
Cfap20, Cfap206, Cfap20dc, Cfap210, Cfap221, Cfap251, Cfap263, Cfap298, Cfap300, Cfap36, Cfap410, Cfap44, Cfap45, Cfap46, Cfap52, Cfap53, Cfap54, Cfap57, Cfap58, Cfap61, Cfap65, Cfap69, Cfap70, Cfap73, Cfap74,
Cfap77, Cfap91, Cfap97, Cfap97d1, Cfb, Cfdp1, Cfh, Cfi, Cfl1, Cfl2, Cflar, Cfp, Cgas, Cggbp1, Cgn, Cgnl1, Cgref1, Cgrrf1, Chac1, Chac2, Chad, Chadl, Chaf1a, Chaf1b, Champ1,
Chchd1, Chchd10, Chchd2, Chchd2l2, Chchd3, Chchd4, Chchd5, Chchd6, Chchd7, Chd1, Chd1l, Chd2, Chd3, Chd4, Chd5, Chd6, Chd7, Chd8, Chd9, Chek1, Chek2, Cherp, Chfr, Chga, Chi3l1,
Chic1, Chic2, Chid1, Chit1, Chka, Chkb, Chl1, Chm, Chmp1a, Chmp1b2, Chmp2a, Chmp2b, Chmp3, Chmp4b, Chmp4c, Chmp5, Chmp6, Chmp7, Chn1, Chn2, Chordc1, Chp1, Chpf, Chpf2, Chpt1,
Chrac1, Chrdl2, Chrm3, Chrm5, Chrna3, Chrna4, Chrna7, Chrna9, Chrnb1, Chrnb4, Chrnd, Chst10, Chst11, Chst12, Chst14, Chst15, Chst2, Chst3, Chst5, Chst7, Chst8, Chsy1, Chsy3, Chtf18, Chtf8,
Chtop, Chuk, Churc1, Ciao1, Ciao2a, Ciao2b, Ciao3, Ciapin1, Ciart, Cib1, Cib2, Cibar1, Cibar2, Cic, Cideb, Ciita, Cilk1, Cilp2, Cimap1d, Cimap2, Cimap3, Cimip2a, Cimip5, Cinp, Cip2a,
Cipc, Cirbp, Cirsr, Cisd1, Cisd2, Cisd3, Cish, Cit, Cited1, Cited2, Cited4, Ciz1, Ckap2, Ckap2l, Ckap4, Ckap5, Ckb, Cklf, Ckmt1, Cks1b, Cks2, Clasp1, Clasp2, Clasrp, Clba1,
Clca3a1, Clca4b, Clcc1, Clcf1, Clcn1, Clcn2, Clcn3, Clcn4, Clcn5, Clcn6, Clcn7, Clcnka, Cldn1, Cldn10, Cldn12, Cldn13, Cldn15, Cldn22, Cldn23, Cldn3, Cldn34c1, Cldn4, Cldn6, Cldn7, Cldn9,
Cldnd1, Clec11a, Clec12a, Clec14a, Clec16a, Clec2d, Clec2g, Clec2h, Clec2i, Clec4a3, Clec4a4, Clec4d, Clec4g, Clgn, Clhc1, Clic1, Clic3, Clic4, Clic5, Clic6, Clint1, Clip1, Clip2, Clip3, Clk1,
Clk2, Clk3, Clk4, Clmn, Cln3, Cln5, Cln6, Cln8, Clnk, Clns1a, Clock, Clp1, Clpb, Clpp, Clptm1, Clptm1l, Clpx, Clspn, Clstn1, Clstn2, Clstn3, Clta, Cltb, Cltc, Clu,
Cluh, Clxn, Clybl, Cmah, Cmas, Cmc1, Cmc2, Cmc4, Cmip, Cmklr1, Cmpk1, Cmpk2, Cmss1, Cmtm3, Cmtm4, Cmtm5, Cmtm6, Cmtm7, Cmtm8, Cmtr1, Cmtr2, Cmya5, Cnbd2, Cnbp, Cndp2,
Cnep1r1, Cnga3, Cnih1, Cnih2, Cnih3, Cnih4, Cnksr1, Cnksr2, Cnksr3, Cnn2, Cnn3, Cnnm1, Cnnm2, Cnnm3, Cnnm4, Cnot1, Cnot10, Cnot11, Cnot12, Cnot2, Cnot3, Cnot4, Cnot6, Cnot6l, Cnot7,
Cnot8, Cnot9, Cnp, Cnppd1, Cnpy1, Cnpy2, Cnpy3, Cnpy4, Cnr1, Cnr2, Cnrip1, Cnst, Cntd1, Cntf, Cntfr, Cntln, Cntn1, Cntn2, Cntn4, Cntnap1, Cntnap2, Cntnap3, Cntnap4, Cntnap5a, Cntnap5b,
Cntnap5c, Cntrl, Cntrob, Coa3, Coa4, Coa5, Coa6, Coa7, Coa8, Coasy, Cobl, Cobll1, Coch, Cog1, Cog2, Cog3, Cog4, Cog5, Cog6, Cog7, Cog8, Coil, Col11a1, Col11a2, Col13a1,
Col15a1, Col16a1, Col18a1, Col1a1, Col22a1, Col23a1, Col24a1, Col25a1, Col26a1, Col27a1, Col2a1, Col4a1, Col4a2, Col4a5, Col4a6, Col5a1, Col5a3, Col6a2, Col6a6, Col7a1, Col8a2, Col9a2, Col9a3, Colec12, Colgalt1,
Colq, Commd1, Commd10, Commd1b, Commd2, Commd3, Commd4, Commd5, Commd6, Commd7, Commd8, Commd9, Comt, Comtd1, Cop1, Copa, Copb1, Copb2, Cope, Copg1, Copg2, Coprs, Cops2, Cops3, Cops4,
Cops5, Cops6, Cops7a, Cops7b, Cops8, Cops9, Copz1, Copz2, Coq10a, Coq10b, Coq2, Coq3, Coq4, Coq5, Coq6, Coq7, Coq8a, Coq8b, Coq9, Coro1a, Coro1b, Coro1c, Coro2a, Coro2b, Coro6,
Coro7, Cotl1, Cox10, Cox11, Cox14, Cox15, Cox16, Cox17, Cox18, Cox19, Cox20, Cox4i1, Cox5a, Cox5b, Cox5b-ps, Cox6a1, Cox6a2, Cox6b1, Cox6b2, Cox6c, Cox7a1, Cox7a2, Cox7a2l, Cox7b, Cox7c,
Cox8a, Cox8b, Coxfa4, Coxfa4l2, Coxfa4l3, Cp, Cpa5, Cpap, Cpd, Cpe, Cpeb1, Cpeb2, Cpeb3, Cpeb4, Cped1, Cplane1, Cplane2, Cplx3, Cpm, Cpne1, Cpne2, Cpne3, Cpne4, Cpne5, Cpne7,
Cpne8, Cpne9, Cpox, Cpped1, Cpq, Cpsf1, Cpsf2, Cpsf3, Cpsf4, Cpsf4l, Cpsf6, Cpsf7, Cpt1a, Cpt1b, Cpt1c, Cpt2, Cptp, Cpxm1, Cpxm2, Cpz, Cr1l, Cr2, Crabp1, Crabp2, Cracd,
Cracdl, Cracr2a, Cracr2b, Cradd, Cramp1, Crat, Crb1, Crb2, Crb3, Crbn, Crcp, Crct1, Creb1, Creb3, Creb3l1, Creb3l2, Creb3l4, Creb5, Crebl2, Crebrf, Crebzf, Creg1, Creld1, Creld2, Crem,
Crhr1, Crim1, Crip1, Crip2, Cript, Cripto, Crisp2, Crispld2, Crk, Crkl, Crlf1, Crlf2, Crlf3, Crls1, Crmp1, Crnkl1, Crocc, Crot, Crppa, Crtac1, Crtap, Crtc1, Crtc2, Crtc3, Crxos,
Cry1, Cry2, Cryba2, Cryba4, Crybg1, Crybg2, Crybg3, Crygn, Cryl1, Cryz, Cryzl1, Cryzl2, Cs, Csde1, Cse1l, Csf1, Csf2ra, Csf2rb, Csf2rb2, Csgalnact1, Csgalnact2, Csk, Csmd3, Csn3, Csnk1a1,
Csnk1d, Csnk1e, Csnk1g1, Csnk1g2, Csnk1g3, Csnk2a1, Csnk2a2, Csnk2b, Cspg4, Cspg4b, Cspg5, Cspp1, Csrnp1, Csrnp2, Csrnp3, Csrp1, Csrp2, Csrp3, Cst3, Cst7, Csta3, Cstad, Cstb, Cstdc2, Cstdc4,
Cstdc5, Cstdc6, Cstf1, Cstf2, Cstf2t, Cstf3, Ct47, Ctbp1, Ctbp2, Ctbs, Ctc1, Ctcf, Ctcfl, Ctdnep1, Ctdp1, Ctdsp1, Ctdsp2, Ctdspl, Ctdspl2, Ctf1, Cth, Ctla2a, Ctla2b, Ctla4, Ctnna1,
Ctnna2, Ctnna3, Ctnnal1, Ctnnb1, Ctnnbip1, Ctnnbl1, Ctnnd1, Ctns, Ctps1, Ctps2, Ctr9, Ctsa, Ctsb, Ctsc, Ctsd, Ctse, Ctsf, Ctsh, Ctsk, Ctsl, Ctso, Ctsr, Ctss, Ctsw, Ctsz

Transcription factor: Isx (intestine specific homeobox)
